microRNA set: 15634332
Species: Homo sapiens
Database: miEAA, miRBase Pubmed precursor

microRNAs (36):
- hsa-mir-106b
- hsa-mir-130b
- hsa-mir-135b
- hsa-mir-148b
- hsa-mir-151a
- hsa-mir-155
- hsa-mir-181a-1
- hsa-mir-181a-2
- hsa-mir-181b-1
- hsa-mir-181b-2
- hsa-mir-200a
- hsa-mir-219a-1
- hsa-mir-219a-2
- hsa-mir-296
- hsa-mir-299
- hsa-mir-301a
- hsa-mir-302a
- hsa-mir-30c-1
- hsa-mir-30c-2
- hsa-mir-30e
- hsa-mir-323a
- hsa-mir-324
- hsa-mir-325
- hsa-mir-326
- hsa-mir-328
- hsa-mir-330
- hsa-mir-331
- hsa-mir-335
- hsa-mir-337
- hsa-mir-338
- hsa-mir-339
- hsa-mir-340
- hsa-mir-342
- hsa-mir-345
- hsa-mir-346
- hsa-mir-99b
